Organism: Homo sapiens
Source: DoRothEA, low-confidence levels D and E
Confidence scale: A (highest, curated) to E (lowest, predicted from motifs or co-expression)

Confidence E, negative mode of regulation (1089):
MAPKAPK2 PPP2R2B BRME1 EXTL3 ELOVL1 HOOK1 TAF9B PEX26 FMN1 HDDC3 CCDC136 HDAC9 ASB13 PARD3B UPF1 SCAMP4 GYS1 AK6 FADD RREB1 GID8 HAUS7 GCSH TFCP2L1 IRAK1
ATG2A CFAP36 STUB1 POLD1 GCFC2 BCAT2 CHAF1A ARMC6 GEM UBA1 FZD6 RBM15B VSTM2B TMEM164 NHERF1 ZNF57 MBNL2 ARHGAP15 LSR ATP1A1 TRAF7 TGFB2 DSE GABRD SRD5A3
NOP14 ALKAL2 KIAA2013 NOL3 PSKH1 CLTB PFKP FKBP7 FUT7 LYST UBTD1 ATXN7L3 RBBP7 EFEMP2 RETSAT UBE2J2 TADA3 PWWP2B NSDHL PGPEP1L ALG11 PRPSAP2 GORASP1 PRKCZ DBNL
BCL7B TMEM150B TCIM MAPK13 TEX261 PPP1CA GPRC5C CAMSAP3 FLII CNOT6 MPST TMEM179B RAVER1 PHETA1 TRUB2 RASSF7 NUP42 WASHC2A BTG3 CLPTM1L FRAT2 DENND2B PPP5C BRMS1 YDJC
IL33 C22orf23 SLC25A6 JAZF1 HOMEZ RAD17 CDCP1 HIP1R CHCHD2 TGFA CTNNAL1 MEF2C GSS YPEL5 NUDT12 CRAMP1 ST14 RETREG2 CIAPIN1 PHLDB2 SEMA3B DCLK2 AMN SREBF2 EFNA3
NUDT16L1 PRKCD AMPD2 SPATA33 HPS6 PKMYT1 YTHDF2 EI24 CISD3 PBX3 AOPEP EIF4EBP1 CDC42BPA CASZ1 CTDP1 SIRT7 TRIM26 ZNF667 RFK ZBTB42 SKIC3 INAVA INSM1 STK40 P4HB
AKIP1 ATG9A ALDH4A1 MGAT1 SNURF SNX14 KLHL25 ADAD2 CNOT12 NCOA5 AAR2 YIPF3 PLXNB1 FANCM TMEM9B CHP1 PPP5D1P COQ5 SLC25A28 VAMP8 TMEM44 SACK1G TNK1 PLSCR4 TMEM43
UBL4A TMEM102 C2CD2 ASAP3 RMND5B CACNA1E NMT1 FRMD8 REPIN1 MAVS TLE4 KATNIP LRFN4 TGFBR3 EPHA1 GALNT16 EIF6 EPB41L2 TCFL5 TSPO SH2D3A RAB40C NPAS2 TBC1D9B KRTAP19-4
SLC10A3 ANK2 FILIP1L GLTP FAM181B VIPR1 FASN NDST1 PNPLA2 SDC1 SLC39A1 GMPPB APP DDRGK1 COMTD1 IDI1 HECTD3 DDR1 PLD6 IFT57 RXRA SRCAP ELMO3 NCLN DCAF16
GGH CS PIK3R5 KCTD11 SMCR8 ZNF385D EXOC3 ACCS PASD1 ZNF284 CENPB WDR55 CLPTM1 CGREF1 ZNF830 PLEKHM1 IMPA2 AP2S1 PAOX GCC1 CACNA2D3 NACC1 PPL CRB3 FLCN
DPP9 EIF3B FGD6 UBE2M BICD1 RANGAP1 PLEC MRTFA DNM2 COL1A1 YIPF4 ZDHHC7 PAX5 WDR37 NFASC SLITRK5 PHF23 ESRP2 SEPHS2 DEXI DTX1 UBN1 CACNG5 UQCRC1 MTRF1
ARF6 KCTD5 ZNF765 ACOX1 TUSC2 ACP2 NR2F6 CEP170B SLC39A11 CADM2 C6orf132 EIF4G1 RTCB NREP LYPLA2 HNRNPL MICB EIF5A TRAF4 MED18 GSR NIBAN3 CYP4F3 LRRC8A HAUS8
WDR81 PSMC5 RGL2 ZNF222 TMEM135 PIGS FBXW5 IFNLR1 TSPAN4 MYL5 TMEM9 SLC6A15 GPN2 LLGL2 CLUH SEPTIN4 ESPN SEC14L2 BDH1 GTF2IRD1 TFIP11 NPAP1 FGF11 PMPCA SESN3
SLC25A1 DHDDS C6orf47 TESK1 ANP32E NBL1 EFHD2 TAF6L GTF2F1 ABCA13 PLXNA2 PLIN3 PDCD6 TMEM134 PSENEN CSK ARPC5L RNH1 EMCN GIPC1 MAPK7 PLP2 QSOX1 ETNK2 AP1B1
RPS6KB2 TTLL12 PTGES2 PPIE SLC12A9 GAS2L1 SSU72 PPFIBP1 BRD4 IL17RA PLEKHG6 IMP4 MGAT4B MMP15 TRPC1 CYP11B1 INSYN2A MYH7 RDM1 FHDC1 RAI14 DNAJC5 ERBB2 NPHP1 TMEM127
KIAA0513 ANKRD52 AACS MFRP RBP4 CFAP210 SCAP WWTR1 TOLLIP ADRM1 SPRYD7 ATP6AP1 COG8 SIPA1L3 KDM8 CLEC11A PLAGL2 ASCC2 SPRYD3 MRPS30 ZDHHC3 PEX5 YEATS2 PPP1R16A SSPN
VPS25 TRIM11 STARD3NL SPINT2 TIPIN SLC33A2 PIWIL4 WBP1L AKT1 ZCRB1 PLA2G4F RHOF HSPBP1 ARHGEF6 SEMA4G TMEM150A ACADS KIAA1614 SH3BGRL HTATIP2 HEATR5B ASB3 UBALD2 ARSF ZNF213
KMT2D GFUS MUL1 IFIT3 MYCT1 PPP1R35 ERCC2 CTNNBIP1 SLC35A2 APOBEC3A CPT2 ZBTB7A ATXN2 FLOT2 IL17RE XYLT2 HEBP1 SGK2 KCTD21 SLC35A4 NF2 ARMCX1 NPLOC4 FANK1 PRRX2
DDX25 FUT5 MIEN1 SPRN RHOG DCAF11 RER1 PODN CCNQ NFIC SYNGR2 TP53I3 TALDO1 SEMA4D RNF121 ZNF296 TMEM53 MYH14 ATOSB SCT ALG3 ZNF80 C2CD2L TBC1D10A DNAJC14
NADK SCNN1A ARSK ZNF12 TIMM50 MICALL1 IGF2BP2 ACO2 HDHD5 FASTKD3 NME2 LARP6 CGN PSME3IP1 SNX8 NFKBIB IGFBP6 NRN1 MTA2 GAS7 CTSO MRPS34 PEX5L VEZT HMGB3
MICA SHISA9 SBK2 PEX11B EML2 PPARA BCR SMARCD2 GNG5 LASP1 PTPN12 APOM POLR2L PRDM5 VPS13C POLG2 LNP1 MKNK2 CBX4 SERINC2 ERCC6 DGCR2 AP5B1 NSD3 SLC25A5
ACTR1A AGPAT3 KRT81 PIANP FLVCR2 TREML1 FAM234B INTS12 USP51 SBF1 SFXN2 FTH1 GDAP1L1 SPSB2 LYSET EPDR1 WDR5 SMPD2 CCDC120 ATXN1L SPTBN1 USP5 NDUFA11 DUSP8 TUBE1
ARFGAP2 DSC2 SPTBN2 SLC35E1 BCL2L1 SLC9A1 UBTF MRAP SEZ6L AP1M1 PGS1 FXYD3 SNX33 HCFC1 CCNE1 IFT52 GPAT4 CLEC16A ANKRD30BL TFEB TCF4 SPINT1 NAT9 TRIM35 PRSS8
BORA KIF13B GRAMD4 YKT6 ZNF687 IL17RC RBM23 ANPEP SAR1B LTBR LIN37 BAHD1 CHMP4B DHCR24 RBMS1 KDSR RPUSD1 SDF4 STK16 SCYL1 FAM234A NOD2 CNTLN GPAT2 DDX49
HTR5A FZR1 SWSAP1 ZNF628 PYGO2 EPN1 BICDL2 MPDU1 CCND3 CCDC93 TP53I11 RCE1 MROH1 RIC3 DCXR MOB3A RHOBTB1 TMEM38B KEAP1 PEX16 IMP3 BCL9L DNAJB4 BEST2 EPS8L2
MLX RPS6KA1 KIF3B FILIP1 RBL1 RAB5IF EEF2 ZNF438 HSPD1 PPP4C CEP112 NR1D2 ECEL1 TMEM63B HDAC11 AEBP2 RNF31 ATG4D OPLAH ZNF408 SDHA PSMD3 PRKRIP1 SENP3 SMAD6
RHOB MAP3K9 NBEAL2 DDA1 PUSL1 MARVELD3 AAMP CDC34 SLC67A2 EGFL7 KLF16 ZDHHC12 ADAT3 BAG6 CLDN23 RAB17 KDF1 SLC12A4 DOK4 APH1A SNX27 LCAT PPFIA3 MON1B SLC31A1
MIER3 SUGP2 ABCF3 PRRG2 EFNA4 TOMM40 TTC38 ARPC1A SUN2 ZZEF1 CSRP2 MZF1 MOCOS SDHB CLCN2 FAM174C PADI2 RASGEF1C STX16 RNF145 ZNF697 TINCR ATAD5 PRR36 TOR4A
TFE3 SLC61A1 ARL16 DHRS11 CDK17 GLS IRX3 TNFRSF1A F12 GTF3C1 KIF5A INPP5K CEBPA AKT1S1 HSPE1-MOB4 DAB1 RNF39 ANKRD36C TMEM64 SLC25A22 TOM1 TBC1D25 AGFG2 TST PXN
DHX32 TOP3A NUDT22 PTPRF SESN2 SCO1 ATP7B JUP TRIQK CDK16 ERLEC1 SEPTIN7 RNPEPL1 FURIN AHDC1 VPS4A TMEM263 CD2BP2 ZFYVE26 PBDC1 HDGF HMGN2 KRI1 BAK1 LAMA4
FBXL18 RAI1 COMMD5 PIP4P2 DAZAP1 ZNF516 SUMO1 IFT81 EID1 RNF26 ERCC6L2 SACK1H COASY TSKU CREB5 NDRG4 NIBAN2 SDR42E1 ACAA1 DENND1B SLC66A2 C1orf210 ALOX15B PNMA5 ARHGEF5
PYCR3 GALNT7 TMEM51 PYM1 TADA2B SEMA4B TP53BP1 STXBP2 DOLPP1 COL4A1 CASTOR1 EFS SOHLH2 NRP1 RAB3D GCDH NACC2 ADAM15 TP53 GPATCH11 KPNA1 MT1M FOXK2 NRBP2 SCAMP3
CBX2 MOGS SGCD GPR26 CRACDL LRRC47 ETAA1 CBX7 ATP6V0D1 ZEB1 DIPK1A U2AF1L4 CNKSR1 SMARCB1 TBC1D10B RAB35 KCNIP4 FLAD1 LARP7 CANT1 CCDC102A DHX33 FAM151A RAB1B CERS6
MYORG TUFM PDXP ZNF813 ACY1 PIEZO2 CHN1 MORN1 CLCN7 TRIM36 CTDSP1 DIPK1C SLC37A1 GPR158 CXCL12 CSNK1D C1QTNF3 METRNL PACSIN2 PRR13 PAX6 MAPKAPK3 SPHK2 CDKN2B MAGIX
SLC16A5 GEMIN7 RNF14 CNDP2 DNAJB12 ZNF615 YJU2 VAC14 LETM1 NAA60 RAB11FIP4 PLPP2 TLCD4 ARMCX3 MIOS NLRX1 PGD ATOH8 KCNJ11 FFAR4 MTARC2 EHBP1 SYNE1 PLLP SHKBP1
BCAM SYCE1 EFCAB13 PTPRJ NECTIN1 S1PR4 SLC27A4 AHCY GNB4 PDE5A STK32C SYT11 INTS5 PTK2B AP3D1 CLIP1 SF3B4 SMG5 SGPL1 BAP1 WASF2 JAGN1 MARVELD2 AP5S1 CEP170
SCAMP2 TRIM62 CES2 FXR2 CC2D1A KLHL13 MSRB1 CLDN10 ZG16B TGFBRAP1 GNA11 TPRN PFN3 FAM222A PTOV1 FKBPL NQO2 GRK6 TMEM250 CD82 IGFLR1 SMAP2 PCGF1 ABHD12 POLR3H
MTMR2 MNAT1 CCDC144A NAPA MAP6 KMT5A RIPK2 MTRR KCNE1 TAF9 FAM229B COL18A1 AP1M2 SLC35C1 PCYT2 PCK2 ITGB5 PLPPR3 UNC93B1 CD200 TTC22 SLC30A2 FNDC10 PSEN1 ACTL10
ATP5ME WWC1 CMTM2 EXOSC4 MARCHF9 ENTREP2 VASP GPATCH3 ESRRA UCK2 CNOT11 NIT1 APEH ARRDC1 PCNX3 ARHGEF2 CAMSAP1 MS4A13 DPP3 COL4A2 CALM1 FOXP4 CMTM4 TUBG1 SNAPC1
GPR157 VMAC SPATA2 GRTP1 PKP3 ABCD1 ZNF316 GTF2H5 BCAP31 IL6R DGAT2 PGAP6 ARHGAP27 RHOJ GUCD1 ZFAND5 USP39 UTP14C PRKG1 CDH11 PKIG TMEM131L GALE QPCTL FYB1
MRPL4 CNPPD1 ARHGEF4 HSPE1 PC CYB561D1 FBRS WASHC2C DZIP1 MBOAT1 RNF213 KCNN2 G6PD ELK1 UTP15 PDXK HMGA1 HDHD3 MARK2 HACL2 ARID2 NELFB LRRC49 MICU3 VPS18
GPR146 TDRP SLC38A12 HENMT1 NKIRAS2 IMPDH1 SPSB4 SGPP2 CAPN1 SDCBP2 TET3 CHMP1A ARID3A LAMC1 CORO1B MINDY4 SAMD10 ANXA9 CLASP2 CDHR5 LARP1 TLCD1 PRKAG2 ARMH1 PRTFDC1
CACFD1 SLC35F6 ZNF318 LRP10 BSPRY NFAM1 KDM4B SLC22A5 FASTKD4 DHX16 NHSL3 NAP1L5 PISD KIF1C POR COL21A1 TPST2 FRAT1 TCEAL7 APEX2 TMEM115 EIF1AD DLC1 NDUFA5 MYD88
SACK1F RAPGEFL1 TMEM120A NTNG2 LRRC56 MEN1 SH3BP5L GALNT11 MARS2 N4BP1 TXNDC17 GRN SP6 SH2D6

Transcription factor: ZBTB7B (zinc finger and BTB domain containing 7B)
